Organism: Homo sapiens
Source: HGNC gene groups

Members (2):
- A4GNT (alpha-1,4-N-acetylglucosaminyltransferase)
- A4GALT

Gene group: Alpha 1,4-glycosyltransferases
Identifier: HGNC group 442
Parent terms: subgroup of Glycosyltransferases
